Gene set: GOBP_HISTONE_MRNA_CATABOLIC_PROCESS
Species: Homo sapiens
Database: MSigDB 2026.2.Hs, GO biological process
Description: histone mRNA catabolic process
Exact source: GO:0071044

Members (22):
LSM1, SNRPF, TENT4B, XRN1, SNRPD3, SYMPK, ATM, LSM11, LSM10, EXOSC10, CSTF2, TENT2, MTPAP, EXOSC4, DCP2, CPSF2, SSB, CPSF3, UPF1, SNRPG, SNRPE, SNRPB
